# GSK3A

Organism: Homo sapiens
Source: Enrichr library KEA 2015
Set type: substrates of a kinase
Resource: http://amp.pharm.mssm.edu/Enrichr

Genes (34):
- PRKAR2A (protein kinase cAMP-dependent type II regulatory subunit alpha)
- CTNNB1 (catenin beta 1)
- FOXO1 (forkhead box O1)
- ARHGAP31 (Rho GTPase activating protein 31)
- TP53 (tumor protein p53)
- NDRG1 (N-myc downstream regulated 1)
- GSK3A (glycogen synthase kinase 3 alpha)
- DPYSL2 (dihydropyrimidinase like 2)
- JUN (Jun proto-oncogene, AP-1 transcription factor subunit)
- MITF (melanocyte inducing transcription factor)
- ANKRD28 (ankyrin repeat domain 28)
- MCL1 (MCL1 apoptosis regulator, BCL2 family member)
- BCL3 (BCL3 transcription coactivator)
- CCND1 (cyclin D1)
- MYC (MYC proto-oncogene, bHLH transcription factor)
- TCEAL1 (transcription elongation factor A like 1)
- CREB1 (cAMP responsive element binding protein 1)
- MYLK (myosin light chain kinase)
- HSF1 (heat shock transcription factor 1)
- MAPT (microtubule associated protein tau)
- CCNE1 (cyclin E1)
- CREM (cAMP responsive element modulator)
- RCAN1 (regulator of calcineurin 1)
- IRS2 (insulin receptor substrate 2)
- BCL2L1 (BCL2 like 1)
- PKD2 (polycystin 2, transient receptor potential cation channel)
- EIF2B5 (eukaryotic translation initiation factor 2B subunit epsilon)
- NIFK (nucleolar protein interacting with the FHA domain of MKI67)
- CEBPA (CCAAT enhancer binding protein alpha)
- LRP6 (LDL receptor related protein 6)
- ACLY (ATP citrate lyase)
- PXN (paxillin)
- NEUROG2 (neurogenin 2)
- TBX21 (T-box transcription factor 21)
